Organism: Caenorhabditis elegans
Source: Gene Ontology annotations
Aspect: biological process
Evidence codes: IBA biological aspect of ancestor; IDA direct assay

Genes annotated directly (2):
- unc-119 (Protein unc-119): involved in, IBA
- dsc-4 (Microsomal triglyceride transfer protein homolog): involved in, IDA PMID:17924655

GO term: lipoprotein transport
The directed movement of any conjugated, water-soluble protein in which the nonprotein group consists of a lipid or lipids, into, out of or within a cell, or between cells, by means of some agent such as a transporter or pore.
Identifier: GO:0042953
Parent terms: is a protein transport; is a lipoprotein localization
